Gene class: Elevated expression in testis cancer (cell line group)
Species: Homo sapiens
Database: Human Protein Atlas

Genes (426):
- HIF3A: (cancer enhanced, 2.1 nTPM)
- PCDHGC4: (group enriched, 9.0 nTPM)
- WDR86: (group enriched, 3.5 nTPM)
- STON1: (cancer enhanced, 18.0 nTPM)
- CSH2: (group enriched, 12.0 nTPM)
- ADCY2: (cancer enhanced, 3.5 nTPM)
- GGT5: (cancer enhanced, 62.1 nTPM)
- FGD5: (cancer enhanced, 6.1 nTPM)
- LGALS13: (cancer enriched, 1.9 nTPM)
- MAP3K15: (cancer enhanced, 3.4 nTPM)
- TIMM22: (cancer enhanced, 11.3 nTPM)
- CCDC172: (cancer enriched, 1.3 nTPM)
- LMOD1: (cancer enhanced, 8.7 nTPM)
- SDK2: (cancer enhanced, 6.6 nTPM)
- CASQ1: (cancer enhanced, 3.1 nTPM)
- AL161785.2: (cancer enhanced, 1.7 nTPM)
- CALHM4: (cancer enhanced, 1.6 nTPM)
- CALCR: (cancer enhanced, 2.6 nTPM)
- BAMBI: (cancer enhanced, 329.6 nTPM)
- NLGN4Y: (cancer enriched, 18.3 nTPM)
- AMT: (cancer enhanced, 8.3 nTPM)
- SNRPN: (cancer enhanced, 466.6 nTPM)
- KRT23: (cancer enhanced, 6.6 nTPM)
- REP15: (cancer enriched, 11.6 nTPM)
- CNTN6: (cancer enhanced, 1.5 nTPM)
- CSH1: (group enriched, 15.6 nTPM)
- SERPINB9: (group enriched, 209.3 nTPM)
- FKBP1B: (cancer enhanced, 42.5 nTPM)
- ACVR2B: (cancer enhanced, 13.6 nTPM)
- LIX1: (cancer enhanced, 28.9 nTPM)
- GCM1: (cancer enriched, 7.6 nTPM)
- LOC128031833: (cancer enhanced, 1.1 nTPM)
- ENSG00000286235: (cancer enhanced, 6.2 nTPM)
- LCTL: (cancer enhanced, 6.1 nTPM)
- BEND4: (group enriched, 13.9 nTPM)
- GID4: (cancer enhanced, 59.7 nTPM)
- NR6A1: (cancer enhanced, 20.0 nTPM)
- TAC3: (cancer enhanced, 12.4 nTPM)
- CCKBR: (group enriched, 9.7 nTPM)
- PTH1R: (cancer enhanced, 4.8 nTPM)
- PDE6G: (group enriched, 5.7 nTPM)
- CXCL12: (cancer enhanced, 57.1 nTPM)
- ERVW-1: (group enriched, 24.2 nTPM)
- GPR32 (G protein-coupled receptor 32): (cancer enriched, 2.9 nTPM)
- ZFP42 (ZFP42 zinc finger protein): (cancer enriched, 71.0 nTPM)
- SH3GL3: (cancer enhanced, 14.0 nTPM)
- CLEC1A: (cancer enhanced, 5.1 nTPM)
- WNT9B: (cancer enriched, 6.8 nTPM)
- IGLON5: (group enriched, 7.2 nTPM)
- NUDT10 (nudix hydrolase 10): (group enriched, 4.7 nTPM)
- RTP1: (group enriched, 3.7 nTPM)
- CPVL: (cancer enhanced, 89.4 nTPM)
- ERVV-1: (cancer enriched, 5.7 nTPM)
- POU6F2: (cancer enhanced, 1.4 nTPM)
- ST6GALNAC3: (group enriched, 7.6 nTPM)
- DPPA2: (group enriched, 6.0 nTPM)
- EMILIN2 (elastin microfibril interfacer 2): (cancer enhanced, 23.6 nTPM)
- PCDHGC5: (cancer enhanced, 6.8 nTPM)
- TET1: (cancer enhanced, 7.3 nTPM)
- CGNL1: (cancer enhanced, 34.7 nTPM)
- TIGAR: (cancer enhanced, 20.2 nTPM)
- POU5F1: (cancer enriched, 264.4 nTPM)
- PKP2: (cancer enhanced, 164.7 nTPM)
- GPC4: (cancer enriched, 223.0 nTPM)
- EDN1: (cancer enhanced, 108.1 nTPM)
- PLSCR5: (cancer enhanced, 1.5 nTPM)
- TRIM60: (cancer enriched, 1.5 nTPM)
- FOXI1: (cancer enhanced, 1.9 nTPM)
- RIC3: (cancer enhanced, 4.0 nTPM)
- RGPD2: (cancer enhanced, 7.5 nTPM)
- LIN28A: (cancer enriched, 277.3 nTPM)
- RASL12: (cancer enhanced, 15.9 nTPM)
- LEP: (cancer enriched, 2.4 nTPM)
- LHFPL1: (cancer enriched, 3.5 nTPM)
- L1TD1: (cancer enriched, 176.1 nTPM)
- MUC15: (cancer enhanced, 11.0 nTPM)
- VTCN1: (cancer enhanced, 27.6 nTPM)
- CA14: (group enriched, 13.5 nTPM)
- POPDC2: (group enriched, 2.3 nTPM)
- PCDHGB4: (cancer enhanced, 14.2 nTPM)
- OLFML3: (cancer enhanced, 132.0 nTPM)
- BEX4: (cancer enhanced, 85.7 nTPM)
- SLC6A12: (group enriched, 2.5 nTPM)
- ACADL (acyl-CoA dehydrogenase long chain): (cancer enhanced, 2.2 nTPM)
- MYLK3: (group enriched, 3.2 nTPM)
- PSG2: (cancer enhanced, 8.7 nTPM)
- IGDCC3: (cancer enhanced, 38.6 nTPM)
- SULT1C4: (group enriched, 10.7 nTPM)
- RASGRF2: (cancer enhanced, 14.9 nTPM)
- NKX1-2 (NK1 homeobox 2): (cancer enhanced, 11.9 nTPM)
- TPTE: (cancer enhanced, 7.7 nTPM)
- FIGNL2: (cancer enriched, 11.7 nTPM)
- F11R: (cancer enhanced, 214.6 nTPM)
- GSTA3: (cancer enhanced, 1.3 nTPM)
- AKAP3: (group enriched, 2.5 nTPM)
- FGF4: (group enriched, 5.1 nTPM)
- TMEM92: (cancer enhanced, 16.8 nTPM)
- RBPMS2 (RNA binding protein, mRNA processing factor 2): (cancer enhanced, 79.7 nTPM)
- CIB2: (cancer enhanced, 45.5 nTPM)
- PMP22: (group enriched, 307.6 nTPM)
- CDH13: (cancer enhanced, 95.3 nTPM)
- ZNF486: (cancer enhanced, 18.5 nTPM)
- EDA2R: (cancer enhanced, 23.3 nTPM)
- FAM20A: (cancer enhanced, 2.0 nTPM)
- UNC5D: (cancer enhanced, 2.6 nTPM)
- TNFSF8: (group enriched, 21.5 nTPM)
- ARHGAP28: (cancer enhanced, 20.8 nTPM)
- SHROOM2: (cancer enhanced, 17.1 nTPM)
- ANKRD1: (cancer enhanced, 432.3 nTPM)
- SPMIP5: (cancer enhanced, 2.3 nTPM)
- PCYT1B: (cancer enhanced, 6.5 nTPM)
- ZNF423: (cancer enhanced, 16.2 nTPM)
- PTCHD4: (cancer enhanced, 18.5 nTPM)
- ZDBF2: (cancer enhanced, 9.2 nTPM)
- PCDHB5: (cancer enhanced, 20.0 nTPM)
- TRIML2: (cancer enriched, 133.1 nTPM)
- ENSG00000260371: (cancer enhanced, 2.5 nTPM)
- ART5: (cancer enriched, 12.7 nTPM)
- ZKSCAN7: (cancer enhanced, 2.6 nTPM)
- ZNF729: (cancer enriched, 1.2 nTPM)
- RBPMS: (cancer enhanced, 187.1 nTPM)
- IP6K3: (cancer enhanced, 4.9 nTPM)
- CAPN6: (cancer enhanced, 13.2 nTPM)
- XCL1: (cancer enhanced, 5.6 nTPM)
- CDH10: (cancer enhanced, 10.8 nTPM)
- ATP1B2: (cancer enhanced, 5.2 nTPM)
- SYCP2L: (cancer enhanced, 7.4 nTPM)
- ZNF676: (cancer enhanced, 1.5 nTPM)
- KCNA6: (group enriched, 7.8 nTPM)
- COL4A5: (cancer enhanced, 60.5 nTPM)
- TUBB2A: (cancer enhanced, 336.7 nTPM)
- CFC1: (group enriched, 3.6 nTPM)
- PALLD: (cancer enhanced, 254.7 nTPM)
- SLC5A12 (solute carrier family 5 member 12): (cancer enhanced, 3.0 nTPM)
- ZNF154: (cancer enhanced, 5.6 nTPM)
- SPATA18: (cancer enhanced, 8.9 nTPM)
- SEMA6A (semaphorin 6A): (cancer enriched, 203.7 nTPM)
- TCF15: (cancer enhanced, 4.5 nTPM)
- TRPC6: (cancer enhanced, 1.9 nTPM)
- MAGED4B: (cancer enhanced, 16.7 nTPM)
- CPXM2: (cancer enhanced, 25.8 nTPM)
- ERVFRD-1 (endogenous retrovirus group FRD member 1, envelope): (cancer enriched, 35.7 nTPM)
- SEMA6D: (cancer enhanced, 13.0 nTPM)
- ZNF728: (cancer enhanced, 1.6 nTPM)
- SFRP1 (secreted frizzled related protein 1): (cancer enhanced, 243.9 nTPM)
- GPC6: (cancer enhanced, 36.4 nTPM)
- CACHD1: (cancer enhanced, 32.6 nTPM)
- HEPH: (cancer enhanced, 40.2 nTPM)
- C19orf85: (cancer enriched, 1.2 nTPM)
- ALPL (alkaline phosphatase, biomineralization associated): (cancer enhanced, 44.3 nTPM)
- VENTX: (cancer enhanced, 1.2 nTPM)
- LRRN1 (leucine rich repeat neuronal 1): (cancer enriched, 96.2 nTPM)
- NLRP2: (cancer enhanced, 73.5 nTPM)
- MEDAG: (group enriched, 5.5 nTPM)
- DRAXIN: (cancer enhanced, 4.2 nTPM)
- HNMT: (cancer enhanced, 99.4 nTPM)
- LRRC32: (group enriched, 7.0 nTPM)
- VANGL2: (cancer enhanced, 33.8 nTPM)
- PHC1: (cancer enriched, 164.2 nTPM)
- TRIM55: (group enriched, 83.9 nTPM)
- NATD1: (cancer enriched, 46.2 nTPM)
- NHSL2: (cancer enhanced, 6.5 nTPM)
- SERPING1: (cancer enhanced, 38.7 nTPM)
- SYTL5: (cancer enhanced, 18.0 nTPM)
- ENDOU: (cancer enhanced, 4.3 nTPM)
- DPPA3: (cancer enriched, 48.9 nTPM)
- ATPAF2: (cancer enhanced, 96.0 nTPM)
- ENSG00000255641: (cancer enhanced, 3.0 nTPM)
- ARMCX2: (cancer enhanced, 83.2 nTPM)
- ZNF560: (cancer enhanced, 8.5 nTPM)
- TVP23C-CDRT4: (cancer enhanced, 35.1 nTPM)
- ZNF117: (cancer enhanced, 18.9 nTPM)
- ZNF660: (cancer enhanced, 2.5 nTPM)
- CECR2: (cancer enhanced, 6.8 nTPM)
- CCR8: (group enriched, 2.7 nTPM)
- FAM162B: (group enriched, 4.3 nTPM)
- VRTN (vertebrae development associated): (cancer enriched, 8.8 nTPM)
- ERVH48-1: (cancer enriched, 41.3 nTPM)
- GRHL3: (cancer enhanced, 30.1 nTPM)
- LIN28B: (cancer enhanced, 41.0 nTPM)
- INPP5F: (group enriched, 167.2 nTPM)
- AMOT: (cancer enhanced, 33.5 nTPM)
- FEZ1: (cancer enhanced, 25.1 nTPM)
- ITLN2 (intelectin 2): (cancer enhanced, 3.5 nTPM)
- SVEP1 (sushi, von Willebrand factor type A, EGF and pentraxin domain containing 1): (cancer enhanced, 10.0 nTPM)
- ULK2: (cancer enhanced, 40.3 nTPM)
- DPPA4: (cancer enriched, 113.1 nTPM)
- DNMT3L: (cancer enriched, 5.3 nTPM)
- MTNR1B: (cancer enhanced, 1.2 nTPM)
- NDN: (cancer enhanced, 52.9 nTPM)
- ANO4: (cancer enhanced, 7.0 nTPM)
- TEKT3 (tektin 3): (cancer enriched, 2.5 nTPM)
- ACTA2: (cancer enhanced, 273.4 nTPM)
- CNN1: (cancer enhanced, 66.8 nTPM)
- USP44 (ubiquitin specific peptidase 44): (cancer enhanced, 12.1 nTPM)
- XAGE2: (cancer enhanced, 25.7 nTPM)
- FOXE3: (group enriched, 9.3 nTPM)
- MYH2: (cancer enhanced, 1.6 nTPM)
- FBN3: (cancer enhanced, 4.2 nTPM)
- KANK4 (KN motif and ankyrin repeat domains 4): (cancer enhanced, 25.0 nTPM)
- NICN1: (cancer enhanced, 20.4 nTPM)
- H2AP: (cancer enriched, 1.1 nTPM)
- CGA: (group enriched, 1324.5 nTPM)
- CRIPTO: (cancer enriched, 61.0 nTPM)
- NMRK2: (group enriched, 5.6 nTPM)
- DOK6: (cancer enhanced, 7.0 nTPM)
- MATN3: (cancer enhanced, 24.9 nTPM)
- KLHL4: (cancer enhanced, 16.4 nTPM)
- NRN1L (neuritin 1 like): (cancer enhanced, 6.3 nTPM)
- MAGED4 (MAGE family member D4): (cancer enhanced, 50.3 nTPM)
- NES: (cancer enhanced, 313.9 nTPM)
- GJA1: (cancer enhanced, 417.8 nTPM)
- ZNF624: (cancer enhanced, 11.1 nTPM)
- FLT1: (cancer enhanced, 39.8 nTPM)
- PAMR1: (cancer enhanced, 13.1 nTPM)
- FOXI3 (forkhead box I3): (cancer enriched, 50.7 nTPM)
- MYL4: (group enriched, 22.4 nTPM)
- SMTNL2: (cancer enhanced, 9.2 nTPM)
- MIXL1: (cancer enhanced, 1.7 nTPM)
- AKAP10: (cancer enhanced, 78.1 nTPM)
- MAMDC2: (cancer enhanced, 19.2 nTPM)
- MAGEL2: (cancer enhanced, 2.1 nTPM)
- SALL2: (cancer enhanced, 33.4 nTPM)
- GDF3: (cancer enriched, 71.1 nTPM)
- PRTG: (cancer enriched, 159.2 nTPM)
- USP27X: (cancer enhanced, 11.9 nTPM)
- PRR9: (cancer enhanced, 16.4 nTPM)
- SLC7A3 (solute carrier family 7 member 3): (cancer enriched, 142.1 nTPM)
- GYG2: (cancer enhanced, 54.4 nTPM)
- COL4A6: (cancer enhanced, 16.8 nTPM)
- DPPA5: (cancer enriched, 6.3 nTPM)
- WDR72: (cancer enhanced, 14.0 nTPM)
- IRAG1: (cancer enhanced, 4.1 nTPM)
- CYP11A1: (cancer enhanced, 7.6 nTPM)
- LPAR4 (lysophosphatidic acid receptor 4): (cancer enhanced, 2.5 nTPM)
- RHOBTB3: (cancer enhanced, 291.0 nTPM)
- ADAM33: (cancer enriched, 12.9 nTPM)
- ADA2: (group enriched, 17.4 nTPM)
- NLGN4X: (cancer enhanced, 39.3 nTPM)
- CLDN6: (cancer enriched, 303.0 nTPM)
- FOXO4: (cancer enhanced, 22.8 nTPM)
- DZIP1: (cancer enhanced, 20.6 nTPM)
- PRPSAP2: (cancer enhanced, 252.7 nTPM)
- TREM2: (cancer enhanced, 1.4 nTPM)
- CFAP95: (cancer enriched, 4.1 nTPM)
- PRELP: (cancer enhanced, 4.8 nTPM)
- ZSCAN10: (cancer enriched, 5.3 nTPM)
- IGDCC4: (cancer enhanced, 5.0 nTPM)
- GPM6B: (group enriched, 34.9 nTPM)
- CCND2: (cancer enhanced, 82.4 nTPM)
- TREM1 (triggering receptor expressed on myeloid cells 1): (cancer enhanced, 5.7 nTPM)
- ARID3B: (cancer enhanced, 87.9 nTPM)
- WLS: (cancer enhanced, 329.0 nTPM)
- NMNAT2: (cancer enhanced, 23.1 nTPM)
- PAQR8: (cancer enhanced, 31.6 nTPM)
- CDON (cell adhesion associated, oncogene regulated): (cancer enhanced, 14.9 nTPM)
- USP51: (cancer enhanced, 6.4 nTPM)
- GJD2: (group enriched, 1.9 nTPM)
- REC8: (cancer enhanced, 23.9 nTPM)
- STON1-GTF2A1L: (cancer enriched, 6.7 nTPM)
- NPPB: (cancer enhanced, 62.4 nTPM)
- RYR3: (cancer enhanced, 2.6 nTPM)
- ADAMTS9: (cancer enhanced, 37.3 nTPM)
- LGALS16: (cancer enriched, 10.9 nTPM)
- ELAC2: (cancer enhanced, 363.3 nTPM)
- SALL4: (cancer enhanced, 36.6 nTPM)
- ENSG00000283809: (cancer enhanced, 48.3 nTPM)
- ZFP57: (cancer enriched, 11.8 nTPM)
- AASS: (cancer enhanced, 34.8 nTPM)
- CPE (carboxypeptidase E): (cancer enhanced, 315.7 nTPM)
- TRIM61: (cancer enhanced, 9.4 nTPM)
- GPR78: (group enriched, 2.6 nTPM)
- LRCH2: (cancer enhanced, 6.4 nTPM)
- ATP2B4: (cancer enriched, 204.8 nTPM)
- SLC2A3: (cancer enriched, 1031.5 nTPM)
- NTS (neurotensin): (cancer enhanced, 189.3 nTPM)
- SESN3: (cancer enriched, 102.2 nTPM)
- CYP19A1: (group enriched, 15.0 nTPM)
- LRRN2: (cancer enhanced, 9.0 nTPM)
- MYOZ1: (cancer enriched, 6.7 nTPM)
- TRO: (cancer enhanced, 68.3 nTPM)
- TSPAN18: (group enriched, 91.9 nTPM)
- ALPG: (cancer enhanced, 35.3 nTPM)
- ZNF334: (cancer enhanced, 20.0 nTPM)
- PDPN: (cancer enhanced, 109.6 nTPM)
- SPX: (cancer enhanced, 13.4 nTPM)
- EPHX3: (cancer enhanced, 3.1 nTPM)
- CTSV: (cancer enriched, 681.3 nTPM)
- CCDC81: (cancer enhanced, 1.9 nTPM)
- AKAP14 (A-kinase anchoring protein 14): (cancer enhanced, 1.4 nTPM)
- FOXH1: (cancer enhanced, 6.4 nTPM)
- HAPLN1: (cancer enhanced, 64.5 nTPM)
- TP53INP1: (group enriched, 35.5 nTPM)
- PRDM14: (cancer enriched, 12.1 nTPM)
- NRK: (cancer enriched, 37.3 nTPM)
- HTRA3: (cancer enhanced, 26.5 nTPM)
- ZNF286A: (cancer enhanced, 111.7 nTPM)
- CLSTN2: (group enriched, 39.3 nTPM)
- ENSG00000249590: (cancer enhanced, 1.2 nTPM)
- COL6A6: (group enriched, 1.2 nTPM)
- COL21A1: (cancer enhanced, 10.3 nTPM)
- SLC2A12: (cancer enhanced, 19.9 nTPM)
- ERVV-2: (cancer enriched, 10.0 nTPM)
- MFAP5 (microfibril associated protein 5): (cancer enhanced, 126.5 nTPM)
- APELA: (cancer enhanced, 23.1 nTPM)
- EPN2: (cancer enhanced, 117.5 nTPM)
- NOX4: (cancer enhanced, 6.5 nTPM)
- MAGEB3: (cancer enriched, 1.2 nTPM)
- ARHGAP44: (cancer enhanced, 11.2 nTPM)
- ITGA9: (cancer enhanced, 15.6 nTPM)
- PCDH18: (cancer enhanced, 35.3 nTPM)
- BRINP1: (cancer enhanced, 5.5 nTPM)
- ATP1A2: (cancer enhanced, 1.8 nTPM)
- TMEM170B: (cancer enhanced, 11.5 nTPM)
- GARIN1B: (cancer enhanced, 1.3 nTPM)
- IGFBPL1: (group enriched, 222.3 nTPM)
- GH2: (cancer enriched, 1.1 nTPM)
- MYL7: (cancer enriched, 43.8 nTPM)
- FN1: (cancer enhanced, 4284.8 nTPM)
- PRSS35: (group enriched, 16.5 nTPM)
- SCUBE3: (cancer enhanced, 9.4 nTPM)
- MAP1LC3C (microtubule associated protein 1 light chain 3 gamma): (cancer enriched, 25.8 nTPM)
- TSPAN11 (tetraspanin 11): (cancer enhanced, 10.3 nTPM)
- HTRA4: (cancer enriched, 8.8 nTPM)
- ZNF18: (cancer enriched, 34.3 nTPM)
- SSC4D: (cancer enhanced, 9.9 nTPM)
- DUSP14: (group enriched, 23.0 nTPM)
- MARK1: (cancer enhanced, 11.3 nTPM)
- MGAT4C: (cancer enhanced, 2.7 nTPM)
- KCNK13: (cancer enhanced, 2.7 nTPM)
- CLDN19: (cancer enhanced, 3.2 nTPM)
- YPEL2: (cancer enhanced, 32.7 nTPM)
- FXYD4: (group enriched, 9.5 nTPM)
- TRIM71: (cancer enriched, 70.3 nTPM)
- GABARAPL1: (cancer enriched, 513.0 nTPM)
- DNAJC6: (cancer enhanced, 34.4 nTPM)
- FREM2: (cancer enriched, 27.3 nTPM)
- ZNF90 (zinc finger protein 90): (cancer enriched, 9.6 nTPM)
- NKAIN4 (sodium/potassium transporting ATPase interacting 4): (cancer enhanced, 27.2 nTPM)
- SLCO1B1: (cancer enhanced, 2.0 nTPM)
- PODXL: (cancer enriched, 590.4 nTPM)
- LGI1: (cancer enhanced, 3.1 nTPM)
- C13orf42: (cancer enriched, 2.3 nTPM)
- PKNOX2: (group enriched, 5.6 nTPM)
- RESF1: (cancer enhanced, 104.1 nTPM)
- ITGAV: (cancer enhanced, 265.2 nTPM)
- GSPT2: (cancer enhanced, 35.8 nTPM)
- NANOG: (cancer enriched, 23.7 nTPM)
- WNT8A: (cancer enriched, 1.0 nTPM)
- GALNT17: (cancer enhanced, 13.0 nTPM)
- LOC647264 (keratin-associated protein 21-1): (group enriched, 1.5 nTPM)
- MYOCD: (cancer enriched, 11.8 nTPM)
- ADAMTS18: (group enriched, 9.8 nTPM)
- TNMD: (group enriched, 1.1 nTPM)
- TNNT2: (group enriched, 56.3 nTPM)
- PCDHGA11: (cancer enhanced, 9.1 nTPM)
- NLRP7: (cancer enhanced, 1.3 nTPM)
- ENSG00000267952: (cancer enriched, 10.8 nTPM)
- CNMD: (cancer enhanced, 1.2 nTPM)
- JARID2: (cancer enhanced, 71.9 nTPM)
- PDGFRB: (cancer enhanced, 35.2 nTPM)
- GCNT4 (glucosaminyl (N-acetyl) transferase 4): (cancer enhanced, 6.5 nTPM)
- ATP12A: (cancer enriched, 4.4 nTPM)
- ZNF454: (cancer enhanced, 1.5 nTPM)
- RGPD1: (cancer enriched, 11.2 nTPM)
- TMEM178A: (group enriched, 21.8 nTPM)
- PSG6: (cancer enhanced, 3.6 nTPM)
- MSX2: (cancer enhanced, 64.1 nTPM)
- GCNT2: (cancer enhanced, 19.4 nTPM)
- MAGED2: (cancer enhanced, 403.0 nTPM)
- COL3A1: (cancer enhanced, 879.7 nTPM)
- GGTLC3: (cancer enriched, 2.1 nTPM)
- ENSG00000289027: (cancer enriched, 10.9 nTPM)
- MSANTD3-TMEFF1: (group enriched, 64.8 nTPM)
- PSG11 (pregnancy specific beta-1-glycoprotein 11): (cancer enhanced, 1.8 nTPM)
- TPM1: (cancer enhanced, 3510.1 nTPM)
- HAND1: (group enriched, 195.7 nTPM)
- CIMAP3: (group enriched, 7.3 nTPM)
- NAP1L3 (nucleosome assembly protein 1 like 3): (cancer enhanced, 19.1 nTPM)
- LAMC1: (cancer enhanced, 422.9 nTPM)
- NODAL: (cancer enhanced, 3.2 nTPM)
- CLDN10: (cancer enriched, 67.6 nTPM)
- TAGLN: (cancer enhanced, 743.9 nTPM)
- L3MBTL1: (cancer enhanced, 4.7 nTPM)
- OVCH2: (cancer enhanced, 2.9 nTPM)
- VIT: (cancer enriched, 57.3 nTPM)
- GPR19: (cancer enhanced, 26.3 nTPM)
- SLC2A14: (cancer enriched, 32.7 nTPM)
- DENND5B: (cancer enhanced, 52.8 nTPM)
- PRRG3 (proline rich and Gla domain 3): (group enriched, 2.4 nTPM)
- ZIC3: (cancer enriched, 22.8 nTPM)
- TDRP: (cancer enhanced, 25.2 nTPM)
- ZBBX: (cancer enhanced, 1.2 nTPM)
- DLX6: (cancer enhanced, 17.8 nTPM)
- ENSG00000257411: (cancer enriched, 37.7 nTPM)
- RUNX1T1: (cancer enhanced, 7.7 nTPM)
- SLC13A4: (cancer enhanced, 3.1 nTPM)
- TAFA4: (cancer enriched, 2.3 nTPM)
- DNMT3B: (cancer enriched, 122.2 nTPM)
- IGF2BP1: (cancer enhanced, 102.7 nTPM)
- GDF6: (group enriched, 14.6 nTPM)
- LRRC3B: (cancer enhanced, 2.4 nTPM)
- TEK: (group enriched, 16.9 nTPM)
- MMP2: (cancer enhanced, 781.9 nTPM)
- LEFTY2: (group enriched, 23.5 nTPM)
- SPSB4: (cancer enhanced, 45.8 nTPM)
- ATP1A4: (group enriched, 1.6 nTPM)
- MAPK7: (cancer enhanced, 49.5 nTPM)
- COL5A2: (cancer enhanced, 343.6 nTPM)
- GPC3: (group enriched, 249.1 nTPM)
- CLEC4D: (cancer enhanced, 8.4 nTPM)
- CCDC60: (cancer enhanced, 1.4 nTPM)
- DRC11: (cancer enhanced, 4.1 nTPM)
- MAP2K4: (cancer enriched, 163.8 nTPM)
- HPGD: (cancer enhanced, 111.7 nTPM)
- ENSG00000268643: (cancer enhanced, 19.2 nTPM)
- KDM5D: (cancer enhanced, 25.0 nTPM)
- PSG9: (group enriched, 9.8 nTPM)
- SPMIP9: (cancer enhanced, 1.4 nTPM)
- GPR37: (cancer enhanced, 7.4 nTPM)
- SOX3: (group enriched, 3.1 nTPM)
- NANOGP8: (cancer enriched, 10.7 nTPM)
- ATP6V0D2: (cancer enhanced, 5.3 nTPM)
- POSTN: (group enriched, 405.9 nTPM)
- HSD3B1: (cancer enhanced, 24.4 nTPM)
- ADAMTS12 (ADAM metallopeptidase with thrombospondin type 1 motif 12): (cancer enhanced, 34.0 nTPM)
